decreased susceptibility to bacterial infection induced morbidity/mortality
Mus musculus (genes given as human orthologs), Harmonizome dataset MPO Gene-Phenotype Associations

reduced likelihood that an organism will display the expected moribund state caused by a bacterial invasion or from components of or toxins produced by bacteria (Mammalian Phenotype Ontology, MP_0009789)

Link: http://www.informatics.jax.org/searches/Phat.cgi?id=MP:0009789
Set type: phenotype
Association: gene-phenotype associations from phenotyping studies of knockout mice
Measurement: association by various assays depending on phenotype

Genes (31):
- CXCL6 (C-X-C motif chemokine ligand 6)
- TLR2 (toll like receptor 2)
- GUCY2C (guanylate cyclase 2C)
- CTSG (cathepsin G)
- CCR1 (C-C motif chemokine receptor 1)
- APCS (amyloid P component, serum)
- RAG2 (recombination activating 2)
- ADGRE5 (adhesion G protein-coupled receptor E5)
- SPP1 (secreted phosphoprotein 1)
- TAP1 (transporter 1, ATP binding cassette subfamily B member)
- MYCL (MYCL proto-oncogene, bHLH transcription factor)
- CASP12 (caspase 12 (gene/pseudogene))
- CD14 (CD14 molecule)
- PILRB (paired immunoglobin like type 2 receptor beta)
- CXCR2 (C-X-C motif chemokine receptor 2)
- OTUD7B (OTU deubiquitinase 7B)
- ICAM1 (intercellular adhesion molecule 1)
- PTPN6 (protein tyrosine phosphatase non-receptor type 6)
- SDC1 (syndecan 1)
- FCMR (Fc mu receptor)
- CYLD (CYLD lysine 63 deubiquitinase)
- TNFSF10 (TNF superfamily member 10)
- TERF2IP (TERF2 interacting protein)
- ANTXR2 (ANTXR cell adhesion molecule 2)
- VTCN1 (V-set domain containing T cell activation inhibitor 1)
- S100A9 (S100 calcium binding protein A9)
- CD47 (CD47 molecule)
- NFKBIB (NFKB inhibitor beta)
- ELANE (elastase, neutrophil expressed)
- IL15 (interleukin 15)
- PGLYRP2 (peptidoglycan recognition protein 2)
